BL1761 (CTBP1)
Homo sapiens, Harmonizome dataset NURSA Protein Complexes

Set type: protein complex
Association: protein-protein complex associations by identification of protein in complex recovered using IP-MS
Measurement: protein complex by immuno-precipitation followed by mass spectrometry

Genes (269):
TUBB7P, ACTB, KPNA2, SEPTIN7, FUS, IQGAP1, GATAD2A, HSPB1, SLTM, KDM1A, SNRNP200, RPS8, SEPTIN9, EIF4A3, H1-3, CFAP20, GTF3C2, XRCC6, SP1, EXOSC4, AP2A1, PDCD10, GTF2I, DDX5, MECOM,
NFRKB, TUBA1B, RPS3, SP2, SNRPD3, EEF1A1, TPR, PPP1CB, PRDM2, PRPF8, ARHGAP11A, ELF4, SFPQ, EXOSC10, RBMXL1, HSP90AB1, DDX17, KLF16, CTBP1, SEC16A, RPS14, MTA3, RAVER1, EZH2, LDHA,
API5, HNRNPF, ERICH3, NDRG1, HSPA5, DYNC1I2, SNRPD2, HCFC1, RBM15, CDK2AP1, S100A9, ENO1, ANKRD62, XRCC5, HNRNPA1, DDX46, TUBB4B, RCOR2, SRP14, RPL7A, HSPA1L, RPS4Y1, FIP1L1, DMAP1, TUBB2A,
CHD5, ACTG1, RUVBL2, ZEB1, ELOC, CKAP5, VIM, CDC5L, WDR5, HNRNPH2, SPTBN1, RPL37A, RREB1, CAPRIN1, DDX39A, ACTC1, DYNC1LI1, NOL7, SNRPN, KHDRBS1, RPLP0, RANGAP1, RCOR3, HP1BP3, RFC2,
KIF23, TKT, EEF1G, C12orf57, ORC1, NUMA1, MTA1, RPRD2, TMPO, SUZ12, HNRNPR, FLYWCH1, MBD2, MARS1, UBA52, RUVBL1, DIDO1, HSPA8, MTA2, HDAC1, TOP2B, RACGAP1, KARS1, ZNF644, ELOA,
SNU13, RPS24, RBM25, RBBP7, RPS11, SNRPE, RPL11, KLF5, RPLP2, TUBA1C, NOL4L, TCOF1, XPO4, MTREX, WDR77, SMARCA4, HSPA2, EXOSC9, GATAD2B, TUBA3E, LMNA, ZEB2, HNRNPU, PRDX1, PARP1,
CCT4, HNRNPM, EHMT1, FLYWCH2, RPS3A, NPM1, RFC4, HSPA6, EWSR1, TOP2A, PRC1, HNRNPA2B1, S100A7, ZNF516, EIF2S1, RBM14, HNRNPA3, ZNF217, SPTBN2, HSPA1B, CBX4, RPLP1, RPS2, PHF21A, ALYREF,
CTBP2, TUBB, PHF8, CHD4, H2BC10, RFC5, EIF4A2, NOL4, HSP90AA1, CCAR2, MBD3, KLF3, H2BC17, HLTF, FLNA, SAMD1, DNAJA1, NOLC1, HRNR, BEND3, SF3A1, WIZ, ZNF431, H2AC15, SPTAN1,
SEPTIN2, TRIM28, RFC1, EMG1, CDYL, DDX52, LCORL, NONO, EEF1A2, HSPD1, NIPSNAP1, H4C16, DSP, COPZ1, MAD1L1, LCOR, CNOT1, HNRNPK, ELAVL1, PRKDC, TUBB1, RPS16, SMARCC2, TP53BP1, HSPA9,
MSH6, RCOR1, KIFC1, RPL23A, TUBB6, TUBB3, CLASP1, DDX3Y, CHD3, SYNCRIP, FHL3, RPL27, DDB1, HNRNPC, PTBP1, H4C5, RIF1, DDX23, TUBA3C, UBC, PRPF40A, TOP1, SARNP, PUF60, PCBP1,
RBM39, H2AC8, MATR3, TARDBP, PRMT5, SMC2, HSPA1A, HDAC2, EXOSC1, PCBP2, POLDIP3, TAF15, APC, ACTL6A, U2AF1, EIF4A1, SF3B3, EFTUD2, EHMT2
